Organism: Rattus norvegicus
Source: Gene Ontology annotations
Aspect: biological process
Evidence codes: IEA electronic annotation; ISO sequence orthology

Genes annotated directly (4):
- Eya1 (EYA transcriptional coactivator and phosphatase 1): involved in, ISO
- Hoxa11 (homeobox A11): involved in, IEA; ISO
- Pax2 (paired box 2): involved in, ISO
- Six2 (SIX homeobox 2): involved in, ISO

Further genes annotated to more specific terms (1):
- Nodal (nodal growth differentiation factor)

GO term: mesodermal cell fate specification
The cell fate determination process in which a cell becomes capable of differentiating autonomously into a mesoderm cell in an environment that is neutral with respect to the developmental pathway; upon specification, the cell fate can be reversed.
Identifier: GO:0007501
Synonyms: mesoderm cell fate specification
Parent terms: is a cell fate specification; part of mesodermal cell fate commitment
Child terms with annotated genes: axial mesodermal cell fate specification (1)
